Organism: Homo sapiens
Source: DisGeNET, all sources
Class: Neoplastic Process

Score 0.3 or more (54):
- RB1 (RB transcriptional corepressor 1)
- TP53 (tumor protein p53)
- PTEN (phosphatase and tensin homolog)
- ASCL1 (achaete-scute family bHLH transcription factor 1)
- EGFR (epidermal growth factor receptor)
- INSM1 (INSM transcriptional repressor 1)
- KIT (KIT proto-oncogene, receptor tyrosine kinase)
- MYCL (MYCL proto-oncogene, bHLH transcription factor)
- SMARCA4 (SWI/SNF related BAF chromatin remodeling complex subunit ATPase 4)
- SOX2 (SRY-box transcription factor 2)
- AKT1 (AKT serine/threonine kinase 1)
- AVP (arginine vasopressin)
- FGFR1 (fibroblast growth factor receptor 1)
- ELAVL2 (ELAV like RNA binding protein 2)
- CREBBP (CREB binding lysine acetyltransferase)
- CKB (creatine kinase B)
- KHSRP (KH-type splicing regulatory protein)
- SLIT2 (slit guidance ligand 2)
- CDYL (chromodomain Y like)
- MYO18B (myosin XVIIIB)
- TMEM132D (transmembrane protein 132D)
- TAF1L (TATA-box binding protein associated factor 1 like)
- ADCY1 (adenylate cyclase 1)
- RUNX1T1 (RUNX1 partner transcriptional co-repressor 1)
- COL4A2 (collagen type IV alpha 2 chain)
- CSF3 (colony stimulating factor 3)
- DMPK (DM1 protein kinase)
- EP300 (EP300 lysine acetyltransferase)
- EPHA7 (EPH receptor A7)
- EPHB3 (EPH receptor B3)
- FER (FER tyrosine kinase)
- GRIK3 (glutamate ionotropic receptor kainate type subunit 3)
- GRM8 (glutamate metabotropic receptor 8)
- ID2 (inhibitor of DNA binding 2)
- KMT2A (lysine methyltransferase 2A)
- TP73 (tumor protein p73)
- TTN (titin)
- RIMS2 (regulating synaptic membrane exocytosis 2)
- BCLAF1 (BCL2 associated transcription factor 1)
- NDRG1 (N-myc downstream regulated 1)
- RASSF8 (Ras association domain family member 8)
- DIP2C (DIP2 acetate--CoA ligase C (putative))
- SATB2 (SATB homeobox 2)
- CNTNAP2 (contactin associated protein 2)
- TAOK3 (TAO kinase 3)
- KIF21A (kinesin family member 21A)
- STK31 (serine/threonine kinase 31)
- PAK6 (p21 (RAC1) activated kinase 6)
- PLSCR4 (phospholipid scramblase 4)
- ZDBF2 (zinc finger DBF-type containing 2)
- POMK (protein O-mannose kinase)
- TTBK2 (tau tubulin kinase 2)
- COL22A1 (collagen type XXII alpha 1 chain)
- LYRM9 (LYR motif containing 9)

Score 0.1 to 0.3 (44):
- PIK3CA (phosphatidylinositol-4,5-bisphosphate 3-kinase catalytic subunit alpha)
- STK33 (serine/threonine kinase 33)
- BRCA2 (BRCA2 DNA repair associated)
- PARP1 (poly(ADP-ribose) polymerase 1)
- ALK (ALK receptor tyrosine kinase)
- B2M (beta-2-microglobulin)
- BCL2 (BCL2 apoptosis regulator)
- BMP6 (bone morphogenetic protein 6)
- CDKN2A (cyclin dependent kinase inhibitor 2A)
- CHGA (chromogranin A)
- CHRNA5 (cholinergic receptor nicotinic alpha 5 subunit)
- CHRNB4 (cholinergic receptor nicotinic beta 4 subunit)
- COL11A2 (collagen type XI alpha 2 chain)
- ENO2 (enolase 2)
- ERBB2 (erb-b2 receptor tyrosine kinase 2)
- EZH2 (enhancer of zeste 2 polycomb repressive complex 2 subunit)
- GRP (gastrin releasing peptide)
- HGF (hepatocyte growth factor)
- HLA-B (major histocompatibility complex, class I, B)
- MET (MET proto-oncogene, receptor tyrosine kinase)
- ABCC1 (ATP binding cassette subfamily C member 1 (ABCC1 blood group))
- MYC (MYC proto-oncogene, bHLH transcription factor)
- MYCN (MYCN proto-oncogene, bHLH transcription factor)
- NCAM1 (neural cell adhesion molecule 1)
- ABCB1 (ATP binding cassette subfamily B member 1)
- PIK3CB (phosphatidylinositol-4,5-bisphosphate 3-kinase catalytic subunit beta)
- PIK3CD (phosphatidylinositol-4,5-bisphosphate 3-kinase catalytic subunit delta)
- PIK3CG (phosphatidylinositol-4,5-bisphosphate 3-kinase catalytic subunit gamma)
- POMC (proopiomelanocortin)
- SYP (synaptophysin)
- NKX2-1 (NK2 homeobox 1)
- TTF1 (transcription termination factor 1)
- VEGFA (vascular endothelial growth factor A)
- SCLC1 (small cell cancer of the lung)
- DLL3 (delta like canonical Notch ligand 3)
- BTN3A1 (butyrophilin subfamily 3 member A1)
- TBC1D9 (TBC1 domain family member 9)
- CD274 (CD274 molecule)
- TMA16 (translation machinery associated 16 homolog)
- ADGRV1 (adhesion G protein-coupled receptor V1)
- IL33 (interleukin 33)
- ADAMTSL1 (ADAMTS like 1)
- ADAD2 (adenosine deaminase domain containing 2)
- H3P10 (H3 histone pseudogene 10)

Score below 0.1, mostly text-mined (874):
CASP8, NR3C1, IGF1, SMUG1, CEACAM5, MCL1, NOTCH1, SSTR2, EGF, FHIT, PDCD1, PDGFRA, RAF1, SST, STAT3, CXCR4, RASSF1, CCND1, CALCA, CD44, CHEK1, ELAVL4, ERCC1, HIF1A, HSP90AA1,
IFNG, REST, TGFB1, TNF, PROM1, APC, BMX, CEACAM3, CEACAM7, CTLA4, DDC, E2F1, EPHB2, ERG, IGF1R, IL2, KRAS, MDM4, MUC1, NEUROD1, MAPK3, PSG2, PTGS2, RET, RNASE3,
SMARCA1, SMARCA2, TMPRSS2, TOP2A, TYMS, TP63, YAP1, DPYSL5, MARCKSL1, WLS, SLC4A9, CD24, ACY1, CAV1, CCK, CDK2, CDKN1B, NQO1, GSTM1, GSTP1, GSTT1, IL15, MGMT, MSH3, MST1,
NTS, PLK1, POU3F2, MAPK1, RPE65, CXCL12, SPP1, TERT, UVRAG, MBD2, ABCG2, BCL2L11, CKAP4, KDM1A, HPGDS, KRT20, ASH1L, SLFN11, HOTAIR, APEH, BCL2L1, CDK4, CRP, CRYZ, CYP2D6,
F3, PTK2B, FGF2, MTOR, GHRH, GRPR, HES1, HYAL1, IL6, RPSA, LRP1, MAX, MMP2, PAX3, PAX5, PMAIP1, MAPK8, PTN, RARB, SKP2, SOX1, TAC1, VIM, WEE1, SEMA3B,
AURKB, DNER, AZIN2, GADL1, MIR335, MIR375, VTRNA2-1, LOC105373985, ACTN4, AKT2, AKR1B1, ANXA1, ANXA2, BIRC5, ASS1, ATR, AVPR1A, BAX, BCL2L2, BDNF, BLM, BSG, CALM1, CALM2, CALM3,
KRIT1, CD9, MS4A1, CDH1, CDK7, CDKN2B, CHRNA4, ABCC2, CPE, CREB1, CTNNB1, CYP1A1, CYP3A4, DNMT1, DNMT3B, ELK3, EPAS1, EPHA3, EPHB1, EWSR1, FDXR, FGFR3, FOXO3, FLI1, FN1,
FOLH1, GAST, H2AX, HOXA1, HRAS, HSPA1A, HSPA1B, ICAM1, IFNA1, IFNA13, JAK2, KRT8, KRT19, LGALS3, EPCAM, MAD2L1, MAGEA3, MCM2, MLH1, MMP9, MT-CO2, MTHFR, MXI1, NF1, NFIB,
NPPA, NTRK1, NTRK2, SERPINE1, SERPINA5, PCNA, PDYN, PLAUR, PLG, PNN, PON1, PRKDC, PXN, RAC1, RASA1, RBL2, RCVRN, CCL2, SEMA3F, SET, SRSF5, SCG5, SLC6A2, SOX4, SOX11,
SRC, SSTR1, AURKA, TAP1, TAP2, TAPBP, TGFBR2, VEGFC, KMT2D, MAD1L1, TNFSF10, TNFRSF10B, IL18R1, NRP1, CFLAR, BCL10, SOCS3, NOLC1, KL, RGS6, MELK, ZEB2, MVP, ABCC5, EBI3,
RBM5, ABCC4, LILRB1, RALBP1, RIPK3, RAB3GAP1, DKK1, CADM1, POU2F3, PYCARD, GAL, UGT1A1, DIABLO, CHPT1, RTN4, LIN28A, CAMKMT, DHDDS, SRRM4, PRIMA1, RICTOR, COPD, MIR205, MIR216A, MIR25,
MIR29A, MIR34A, MIR34B, MIR92A2, MIR17HG, MIR495, MIR574, KRT8P3, HOTTIP, MTCO2P12, ABCA2, ABCA4, ACHE, ACTBP2, ADA, ADCYAP1, ADM, AFP, AGER, AHR, ALB, ALDH1A1, ANGPT2, ANPEP, BIRC3,
XIAP, APOA1, APOC3, APP, KLK3, FASLG, AR, ARG1, RHOH, STS, ATM, ATOH1, ATP1A2, ATP7A, AVPR1B, AXL, BAD, ADGRB3, CXCR5, BMI1, BMP7, FOXL2, BRCA1, BRAF, CA1,
CA9, CACNA1A, CALCR, CALR, CAPN1, CAST, CASP3, CASP7, CASP10, RUNX3, CBR1, CCKBR, CCND2, CD14, SCARB1, CD74, CDC6, CDC25A, CDH2, CDH5, CDKN1A, CDKN1C, CDX2, CENPF, CGA,
CGB3, CHD4, CHI3L1, CNTN1, CPB2, CRH, CRX, MAPK14, CSF1, CSF1R, CSF2, CST3, CTAG1B, CXADR, CYP2A6, CYP2E1, CYP3A5, DACH1, DAD1, DAXX, ACE, AKR1C1, DDIT3, DHX9, DHODH,
DMBT1, TRDMT1, RCAN1, HBEGF, TYMP, EGR4, EPHA2, EIF4E, EIF4EBP1, ELAVL3, EREG, ETV4, EZH1, FEN1, FGF1, FGF13, VEGFD, FOXM1, FLII, FLOT2, FLT1, FMOD, FPR1, FYN, GAGE1,
XRCC6, GABBR1, GABPA, MSTN, GDNF, GFI1, GLB1, GCLM, GLI1, GLRA1, GLS, GPM6A, UTS2R, H2AZ1, HBE1, HDC, HDLBP, CFH, HLA-A, HLA-DOA, HMGB3, HOXB@, HOXC@, HPR, PRMT1,
HSPA4, HTC2, IDH1, IFI27, IGFBP1, IGFBP2, IGFBP3, IGFBP5, RBPJ, IL2RA, IL4, CXCL8, CXCR1, IL9, CXCR2, TNFRSF9, ISG20, ITGB1, ITGB2, KCNJ2, KDR, KIF22, KRT18, L1CAM, LAMB3,
LAMC2, STMN1, LMNA, LMO1, LPL, TACSTD2, MAGEA1, MAGEA2, MCAM, MCC, MDM2, ME1, MEN1, MEST, CD99, MKI67, MMP14, MPO, MRC1, MSH2, MSMB, MSR1, MST1R, MT-CO1, NUDT1,
MTHFD1, MTR, MTRR, MYB, NFATC2, NFE2L2, NGF, NGFR, NNAT, NMB, NMBR, NOTCH2, NOTCH3, NPTX1, NRAS, YBX1, DDR2, OTC, OXTR, PAEP, SERPINB2, PAX6, PCSK1, PENK, PFKFB4,
PGF, PIGR, PIK3C2B, PIK3R1, PIP, PKM, PLAU, POU3F3, POU3F4, POU4F2, POU4F3, POU5F1, PPIA, PPP3CA, PRKAA1, PRKAA2, PRKAB1, PRKCA, PRKCB, PRKCD, MAPK9, MAP2K7, PROX1, PSMB8, PSMB9,
PSMD7, PSMD9, PTH, PTGS1, PTHLH, PTPN11, PTPRA, PTPRD, PTPRZ1, PVR, RAD51, RAD51C, RASGRF2, KDM5A, RBBP8, RBP2, REN, RLF, ABCE1, ROBO1, ROS1, RPL17, RRM1, RTN1, S100A9,
S100B, SAA1, SAA2, SAT1, SCNN1A, XCL1, SDHC, SFRP1, SFTPC, SFTPD, SHH, SLC3A2, SLC5A4, SLC6A8, SLC9A1, SLC16A1, SLC22A3, SMARCC1, SNAI1, SNAP25, SNCA, SOAT1, SOX3, SPN, SPTA1,
SRY, SSTR5, STC1, SYK, CNTN2, TAFAZZIN, TBX5, TBX3, ZEB1, TGFB2, TGFB3, TGFBR1, TGM1, TGM2, THBD, THRA, THRB, THY1, TIMP3, TJP1, TLE1, TOP1, TOP2B, TPM3, TSG101,
TWIST1, TXN, UBE2N, UCHL1, SCGB1A1, NR1H2, USF2, VHL, VIL1, VIP, WNT1, XRCC5, ZIC1, ZIC2, PCAP, PAX8, TFPI2, NR4A3, ADAM12, CUL5, SLC14A2, GATD3, RBM10, GFI1B, HYAL3,
SRPX, PPFIA4, CBX4, BECN1, HYAL2, ABCC3, GALR2, TIMELESS, TRPA1, BRSK2, GPRC5A, SLC16A4, SLC16A3, CCNE2, ARHGEF2, ZFYVE9, AIM2, CHST3, NAPSA, BAG3, HDAC4, PIEZO1, SPATA2, SETDB1, PUM3,
DCLRE1A, TNFSF15, MED12, HDAC6, UBA2, NAMPT, FLOT1, MSLN, RABEPK, CDK2AP2, LANCL1, MYCNOS, CIB1, ZNRD2, HTATIP2, CCT2, MTHFS, SCGN, PDPN, DCTN6, CORIN, NES, HCP5, C1QL1, SUB1,
EBNA1BP2, RPP14, NUDT6, SOX21, FSTL1, CHEK2, KLK8, EPB41L3, CIC, MPRIP, PLEKHM2, MGA, FBXW11, SYNM, DICER1, COTL1, SIRT3, KCNH4, NPTXR, MACF1, KAT6B, CABIN1, SEC14L2, SEZ6L, TSPAN12,
OPN3, RAB38, CIZ1, NOCT, WWTR1, GLCE, PHGDH, CNNM1, B3GAT1, IL37, PCSK1N, EML4, SLCO4A1, TRIB2, LAMTOR2, RGCC, ATAD2, SETD2, SCG3, TBK1, OBP2A, ERVW-1, FOXP3, DERL2, TMED7,
TCEAL9, MZB1, TNFRSF12A, ZMYND10, SF3B6, NLK, WWOX, IL17D, DLL4, UGT1A10, OTUD4, BCOR, MKS1, NSD3, TUG1, LAPTM4B, GPRC5D, MAML3, OTUD5, IPO9, GPRC5C, MYDGF, GKN1, SLC12A9, PCBP4,
TRPC7, CD248, RALGAPB, CRACD, MIB1, RIC1, KLHL1, POLD4, NEUROD4, ELAC2, GAS5, FIGNL1, RTN4R, VTCN1, TUBA4B, TRIM46, PDCD1LG2, CD276, SLC44A4, CMIP, ASXL3, CLPTM1L, MAGED4B, SLCO5A1, DYNLRB1,
TMPRSS13, ZIC4, PPP1R1B, ING5, PLPP5, USP32, AJUBA, ABCC11, LMLN, SCGB3A1, SPECC1, NAPRT, CGB5, MUC16, CGB8, PTH2, PIK3IP1, NLRP3, SLCO6A1, S100A16, HT, A2ML1, IL23R, VPS13B, MGR1,
THSD7A, CTAG1A, IL27, NUTM1, MAGEA2B, SBF2-AS1, HSR, ARMH1, APRG1, STING1, TSPAN33, SKA2, TICAM2, SFTA2, LIN28B, MIR100, MIR106A, MIR125A, MIR126, MIR134, MIR137, MIR155, MIR15A, MIR184, MIR19A,
MIR20A, MIR200B, MIR21, MIR22, MIR26B, MIR27A, MIR30A, MIR7-1, MIR7-2, MIR7-3, MIR93, HPC4, PPIAP43, YBX3P1, XRCC6P5, MIR339, LNCR1, MIR485, MIR494, SNORA41, POU5F1P3, POU5F1P4, SFTPA1, MIR579, MAGED4,
SFTPA2, MIR541, MIR190B, SYCE1L, TRAP, CASC11, LINC00173, MIR1827, TMED7-TICAM2, MICA, RPL17-C18orf32, BCL2L2-PABPN1, COMMD3-BMI1, MIR4516, ERVK-20, ERVK-18, BLACAT1, GATD3B, LUADT1, ERVK-32, LOC110806263, H3P8, H3P23, H3P28

Disease: Small cell carcinoma of lung
UMLS: C0149925
